peptidyl-aspartic acid 3-dioxygenase activity
Caenorhabditis elegans, Gene Ontology annotations

Catalysis of the reaction: protein L-aspartate + 2-oxoglutarate + O2 = protein 3-hydroxy-L-aspartate + succinate + CO2.

Identifier: GO:0062101
Synonyms: peptide-aspartate beta-dioxygenase activity
Parent terms: is a 2-oxoglutarate-dependent dioxygenase activity; is a catalytic activity, acting on a protein
Aspect: molecular function
Evidence codes: IBA biological aspect of ancestor; IEA electronic annotation

Genes annotated directly (1):
- K09A9.6 (Aspartyl/asparaginy/proline hydroxylase domain-containing protein): enables, IEA; IBA
